Metatarsal diaphyseal endosteal sclerosis
Homo sapiens, Human Phenotype Ontology gene annotations

Osteosclerosis of the endosteal surface of the diaphyses (shafts) of the metatarsal bones.

Identifier: HP:0008114
Parent terms: is a Abnormal diaphysis morphology; is a Abnormal metatarsal morphology; is a Sclerosis of foot bone

Genes with this phenotype in their diseases (1):
- LRP5 (LDL receptor related protein 5): autosomal dominant osteosclerosis, Worth type (OMIM:144750)
